Organism: Homo sapiens
Source: Gene Ontology annotations
Aspect: biological process
Evidence codes: IBA biological aspect of ancestor; IEA electronic annotation; ISS sequence or structural similarity

Genes annotated directly (4):
- LEP (leptin): involved in, ISS; IBA; IEA
- MKKS (MKKS centrosomal shuttling protein): involved in, ISS; IEA
- BBS2 (Bardet-Biedl syndrome 2): involved in, ISS; IEA
- BBS4 (Bardet-Biedl syndrome 4): involved in, ISS; IEA

GO term: negative regulation of appetite by leptin-mediated signaling pathway
The series of molecular signals initiated by leptin binding to its receptor on the surface of a cell, which reduces appetite, the desire or physical craving for food.
Identifier: GO:0038108
Synonyms: inhibition of appetite by leptin signaling; negative regulation of appetite by leptin-mediated signalling pathway; reduction of appetite by leptin-mediated signaling; suppression of appetite by leptin-mediated signaling pathway
Parent terms: is a negative regulation of appetite; is a leptin-mediated signaling pathway
